Organism: Mus musculus
Source: PathWhiz, Enrichment Map gene sets
Note: members projected from human orthologs

Genes (10):
- Abcd1 (ATP-binding cassette, sub-family D member 1)
- Abcd2 (ATP-binding cassette, sub-family D member 2)
- Acsl1 (acyl-CoA synthetase long-chain family member 1)
- Cpt2 (carnitine palmitoyltransferase 2)
- Crat (carnitine acetyltransferase)
- Crot (carnitine O-octanoyltransferase)
- Pex11g (peroxisomal biogenesis factor 11 gamma)
- Pex13 (peroxisomal biogenesis factor 13)
- Pex14 (peroxisomal biogenesis factor 14)
- Slc25a20 (solute carrier family 25 (mitochondrial carnitine/acylcarnitine translocase), member 20)

Pathway: Carnitine-Acylcarnitine Translocase Deficiency
Identifier: PW000493
